Compound: cimetidine
Species: Homo sapiens
Database: DSigDB
Evidence: ChEMBL activity

Targets (5):
- CYP1A2 (cytochrome P450 family 1 subfamily A member 2)
- CYP3A4 (cytochrome P450 family 3 subfamily A member 4)
- CYP2D6 (cytochrome P450 family 2 subfamily D member 6 (gene/pseudogene))
- SLC22A2 (solute carrier family 22 member 2)
- CYP2C19 (cytochrome P450 family 2 subfamily C member 19): AC50 31622.8 nM; Potency 31622.8 nM
